Ulcerative colitis
Homo sapiens, Human Phenotype Ontology gene annotations

A chronic inflammatory bowel disease that includes characteristic ulcers, or open sores, in the colon. The main symptom of active disease is usually constant diarrhea mixed with blood, of gradual onset and intermittent periods of exacerbated symptoms contrasting with periods that are relatively symptom-free. In contrast to Crohn's disease this special form of colitis begins in the distal parts of the rectum, spreads continually upwards and affects only mucose and submucose tissue of the colon.

Identifier: HP:0100279
Synonyms: Colitis ulcerosa
Parent terms: is a Chronic colitis

Genes with this phenotype in their diseases (17):
- MAP3K7 (mitogen-activated protein kinase kinase kinase 7): frontometaphyseal dysplasia 2 (OMIM:617137, occasional)
- SEMA4D (semaphorin 4D): Primary sclerosing cholangitis (ORPHA:171, frequent)
- BACH2 (BACH transcriptional regulator 2): immunodeficiency 60 (OMIM:618394, 1/3)
- SLC37A4 (solute carrier family 37 member 4): Glycogen storage disease due to glucose-6-phosphatase deficiency type Ib (ORPHA:79259, frequent)
- WAS (WASP actin nucleation promoting factor): Wiskott-Aldrich syndrome (OMIM:301000, 1/11)
- IL6 (interleukin 6): inflammatory bowel disease 1 (OMIM:266600)
- IL37 (interleukin 37): inflammatory bowel disease (infantile ulcerative colitis) 31, autosomal recessive (OMIM:619398, 1/1)
- PLCG2 (phospholipase C gamma 2): autoinflammation-PLCG2-associated antibody deficiency-immune dysregulation (OMIM:614878, 1/2)
- TCF4 (transcription factor 4): Primary sclerosing cholangitis (ORPHA:171, frequent)
- CARD11 (caspase recruitment domain family member 11): immunodeficiency 11b with atopic dermatitis (OMIM:617638, 1/8)
- INAVA (innate immunity activator): inflammatory bowel disease 29 (OMIM:618077)
- MST1 (macrophage stimulating 1): Primary sclerosing cholangitis (ORPHA:171, frequent)
- GPR35 (G protein-coupled receptor 35): Primary sclerosing cholangitis (ORPHA:171, frequent)
- NOD2 (nucleotide binding oligomerization domain containing 2): inflammatory bowel disease 1 (OMIM:266600)
- CYBC1 (cytochrome b-245 chaperone 1): granulomatous disease, chronic, autosomal recessive, 5 (OMIM:618935, 1/8)
- MASP2 (MBL associated serine protease 2): immunodeficiency due to MASP-2 deficiency (OMIM:613791, 1/1)
- DOCK11 (dedicator of cytokinesis 11): autoinflammatory disease, multisystem, with immune dysregulation, X-linked (OMIM:301109, 1/12)
